Organism: Homo sapiens
Source: Harmonizome
Anatomical structure and cell type biomarker annotations from the HuBMAP ASCT+B tables

## Brain_CT2_DLIT 147
Genes: CCN4

## Fallopian tube_CT1_monocyte
Genes: LYZ

## Ureter_CT2_DPT+ fibroblast cell of ureter
Genes: C7, DCN, DPT

## Brain_CT2_CGE 276
Genes: SVEP1, VIP

## Brain_CT2_Misc 401
Genes: CCBE1, SOX11

## Brain_CT2_ULIT 128
Genes: COL5A2, LAMA2

## Peripheral nervous system_CT3_otic ganglion nNOS neuron
Genes: NOS1

## Brain_CT2_Inh L1 LAMP5 PVRL2
Genes: CBLN4, HS3ST5, RELN, TRPC3

## Placenta_CT1_amnion mesenchymal stromal cell
Genes: CD44, ENG, NT5E, THY1

## Large intestine_CT1_nerve
Genes: CD274, NCAM1, S100B, SOX10, UCHL1

## Spleen_CT1_Blood Endothelial Cell
Genes: CD34, PECAM1, THBD

## Brain_CT2_VLMC L1-5 PDGFRA COLEC12
Genes: COL1A2, COLEC12

## Small intestine_CT1_macrophage
Genes: CD14, CD163, CD68, MRC1

## Placenta_CT1_uterine macrophage
Genes: CD209, CD68, ITGAX, MRC1

## Prostate gland_CT1_hillock epithelia
Genes: AKR1C1, KRT13, LYPD3

## Brain_CT2_Inh L1 PAX6 MIR101-1
Genes: RELN, TGFBR2

## Brain_CT2_CBI 298
Genes: RELN, SLC6A5, VCAN

## Brain_CT2_Exc L5 FEZF2 RNF144A-AS1
Genes: CD36

## Brain_CT2_LLC 271
Genes: ADGRG6, SFRP1

## Kidney_CT1_Inner Medullary Collecting Duct Cell
Genes: AQP2, SLC14A2

## Spleen_CT1_Lymphatic Endothelium Cell
Genes: PECAM1

## Respiratory system_CT1_mature NK T cell
Genes: CD3E, CD53, CORO1A, IL7R, NCAM1, PTPRC

## Fallopian tube_CT1_Fibroblast
Genes: DCN

## Brain_CT2_Splat 379
Genes: EBF2, OTP, SLC6A5

## Trachea_CT1_tracheobronchial chondrocyte
Genes: COL1A2, COL2A1, DCN, MFAP4, SOX9

## Brain_CT2_Inh L1-5 VIP SMOC1
Genes: ANGPT1, SMOC1, VIP

## Urinary bladder_CT2_PI16+ fibroblast cell of bladder
Genes: DCN, MFAP5, PI16

## Brain_CT2_Midi 439
Genes: PRSS12, SEMA3C

## Kidney_CT1_Collecting Duct Principal Cell
Genes: AQP2, AQP3, FXYD4, GATA3, SCNN1G

## Brain_CT2_Midi 441
Genes: MYO3B, PLEKHH2


Collection: HuBMAP ASCT+B Annotations
